TG(22:5(4Z,7Z,10Z,13Z,16Z)/22:1(13Z)/22:5(7Z,10Z,13Z,16Z,19Z))
Homo sapiens, Harmonizome dataset HMDB Metabolites of Enzymes

Link: http://www.hmdb.ca/metabolites/HMDB55018
Set type: metabolite
Association: protein-metabolite associations by manual literature curation
Measurement: association by literature curation

Genes (34):
- CEL (carboxyl ester lipase)
- LIPC (lipase C, hepatic type)
- LIPG (lipase G, endothelial type)
- DGAT2 (diacylglycerol O-acyltransferase 2)
- PNLIPRP2 (pancreatic lipase related protein 2 (gene/pseudogene))
- APOA4 (apolipoprotein A4)
- CD36 (CD36 molecule (CD36 blood group))
- PNLIPRP1 (pancreatic lipase related protein 1)
- APOB (apolipoprotein B)
- LIPA (lipase A, lysosomal acid type)
- SLC27A1 (solute carrier family 27 member 1)
- LPL (lipoprotein lipase)
- CETP (cholesteryl ester transfer protein)
- PNPLA3 (patatin like domain 3, 1-acylglycerol-3-phosphate O-acyltransferase)
- P4HB (prolyl 4-hydroxylase subunit beta)
- DGAT1 (diacylglycerol O-acyltransferase 1)
- CPT2 (carnitine palmitoyltransferase 2)
- PNPLA4 (patatin like domain 4, phospholipase and triacylglycerol lipase)
- MGLL (monoglyceride lipase)
- MTTP (microsomal triglyceride transfer protein)
- MOGAT1 (monoacylglycerol O-acyltransferase 1)
- MOGAT3 (monoacylglycerol O-acyltransferase 3)
- CES1 (carboxylesterase 1)
- PLB1 (phospholipase B1)
- APOA1 (apolipoprotein A1)
- PNLIP (pancreatic lipase)
- CPT1A (carnitine palmitoyltransferase 1A)
- MOGAT2 (monoacylglycerol O-acyltransferase 2)
- CPT1B (carnitine palmitoyltransferase 1B)
- LIPF (lipase F, gastric type)
- APOE (apolipoprotein E)
- APOC3 (apolipoprotein C3)
- LIPE (lipase E, hormone sensitive type)
- APOA5 (apolipoprotein A5)
